Transcription factor: MBD4 (methyl-CpG binding domain 4, DNA glycosylase)
Species: Homo sapiens
Database: ChEA3 tissue library, liver
Content: genes co-expressed with the factor in samples of this tissue

Co-expressed genes (300):
LRRC40, RMP64, RAP1A, TPP2, ARL13B, ZNF326, MIER1, USP16, ALKBH8, USP12, FAM76B, YAF2, THOC1, MAK16, LYSMD3, VPS36, U2SURP, UFM1, BZW1, FASTKD3, TBC1D23, MYNN, FCHO2, TFAM, TMEM126B,
UTP15, GFM1, CEP57, ZRANB2, UBA3, WBP4, CCDC82, ANKRD49, PLSCR2, RPAP3, SRSF11, SRSF10, PRKAA1, MBIP, PSMD12, NKAPD1, SEH1L, ZBTB11, RB1, SNX4, SLC71A1, PIBF1, EED, SLC35A5, NPAT,
PTS, METTL4, ZNF24, AFTPH, OMA1, DIS3, TRAPPC6B, SGPP1, PRPF39, AC069282.6, RNF138, RNFT1, NOL8, ZMYM6, DCUN1D1, OR7E162P, B3GAT2, WAPL, EIF1AX, SEC62, FOXN2, SIKE1, TRAPPC13, SLF1, SOCS4,
GCLC, FANCM, PTBP2, TDRD3, POT1, TENT2, TBC1D15, INTS10, RBM26, CAAP1, RP4-714D9.4, CCDC39, RP11-573M3.3, MRE11, GTPBP8, UBXN4, PCF11, DDX52, MTRR, ASB14, EIF2A, ARHGAP42, UBA5, NCK1, POC5,
GOLIM4, EIF2S1, PSMD6, HSPBAP1, RBM27, ALAS1, ABCE1, NAA25, ZNF195, MRPL39, SCML1, ATAD1, ABCD3, CDC37L1, PICALM, ZNF639, USP47, DDX20, MICU2, PPIL4, GCLM, GTF2A1, ZNF367, SH2D6, HNRNPDL,
FAM133B, SMNDC1, C11orf65, SREK1, GART, TRMT10C, KDM7A, RP11-144H23.2, CD200R1, DDX10, CCDC66, ZNF644, MIS18BP1, ZNF227, IKZF5, RWDD3, LARP1B, SETP14, ZNF654, RIOK2, PROS1, PPP2R5E, ATG3, C5orf22, UBLCP1,
BIRC2, MFN1, PSMA3, MAPDA, RP4-560B9.6, RP3-468K18.6, XRN1, SCAF11, SENP6, ZC3H14, GTPBP10, RP11-479I16.2, CEP57L1, FBXL3, C9orf72, YTHDC2, SMC5, CEP295, TOMM70, PNPLA8, LARP4, IFRD1, AC017078.1, TRMT13, ABHD18,
PPM1A, TRNT1, ATG12, GPAT3, MRPS22, NEMF, RP11-777F6.3, RYBP, TOPBP1, FAM199X, NAA50, MTCP1, CEP70, PITPNB, ANKRA2, NKRF, ZBTB43, STXBP3, MYSM1, EPS15, PPP6C, DNAJC24, BCO2, PPIHP1, WEE1,
CCDC186, ERP44, RP11-641C17.4, RP11-201O14.2, TENT5A, CHD1, VRK2, TRUB1, IRAK4, RP11-629F19.1, GOLGA5, RBM25, ABCB7, PUS10, ZNF182, SLC25A40, FASTKD2, BLOC1S2, RBMXL1, RP11-95I19.2, CEBPZ, USP48, FBXO33, RBM7, TEC,
RP11-761B3.1, CREBZF, ABHD13, FRMD4B, TDRD15, PIK3R4, PRPF38B, PMP2, EDNRB, CFL2, MRPL47, SLAIN1, ACAD11, SERPINB8, SPAG1, DEPDC7, LYRM7, MRPL3, REV1, CCDC138, PKN2, RBM17, PPP4R3A, ICE2, EAPP,
ARMC8, TRMT11, MBNL2, ANKRD13C, NUP160, NDFIP2, KPNA1, TXLNG, CCNT2, TRDV2, ODR4, RPL12P12, CEP44, RAD17, COQ10B, ANKRD26P4, RP11-64D22.1, ANP32E, ZSWIM6, RP11-395N6.4, RNF13, HLTF, MACO1, USP45, RP11-434H6.2,
LIN7C, POLR3F, GK, RP11-99A14.1, UBE2W, ERI1, UBE4A, TTC14, VPS50, SEPTIN14, RNF115, SLC39A8, RP11-708L7.7, IBTK, EEIG2, TMX1, CRYZP1, ASTE1, UCHL5, CUTC, SCFD1, HMGB1, HAUS6, CWC22, CEP63
